Phenotype: colony color: absent
Species: Saccharomyces cerevisiae S288C
Database: Saccharomyces Genome Database phenotype annotations
Description: The color of colonies of cells growing on a solid substrate.

Genes whose perturbation gives this phenotype (1):
- GRX4 (monothiol glutaredoxin GRX4): null, classical genetics, adenine limiting (8mg/L) | glutathione (100μM), absence of red pigmentation in ade1 and ade2 null backgrounds, with limiting adenine media and gluta PMID:32098918; reduction of function, classical genetics, adenine limiting (8mg/L), absence of red pigmentation in ade1 or ade2 null backgrounds, in limiting adenine media PMID:32098918
